Lens Epithelial cell - Eye
Homo sapiens, Enrichr library HuBMAP ASCTplusB augmented 2022

Set type: marker genes of a cell type
Resource: https://hubmapconsortium.github.io/ccf-asct-reporter/

Genes (101):
- SACK1F (scaffolding CK1 anchoring protein F)
- SEMA4D (semaphorin 4D)
- MAP7 (microtubule associated protein 7)
- USP2 (ubiquitin specific peptidase 2)
- MARVELD2 (MARVEL domain containing 2)
- ESRP1 (epithelial splicing regulatory protein 1)
- GSTT1 (glutathione S-transferase theta 1)
- ARAP2 (ArfGAP with RhoGAP domain, ankyrin repeat and PH domain 2)
- GREB1 (growth regulating estrogen receptor binding 1)
- CD74 (CD74 molecule)
- CDS1 (CDP-diacylglycerol synthase 1)
- DOCK8 (dedicator of cytokinesis 8)
- TMC6 (transmembrane channel like 6)
- RBM20 (RNA binding motif protein 20)
- RNF157 (ring finger protein 157)
- DSG2 (desmoglein 2)
- NDRG2 (NDRG family member 2)
- OCIAD2 (OCIA domain containing 2)
- PDE9A (phosphodiesterase 9A)
- SH2D3A (SH2 domain containing 3A)
- DRAXIN (dorsal inhibitory axon guidance protein)
- C6orf141 (chromosome 6 open reading frame 141)
- CORO2A (coronin 2A)
- PRKCZ (protein kinase C zeta)
- SNX10 (sorting nexin 10)
- STXBP2 (syntaxin binding protein 2)
- PRRG4 (proline rich and Gla domain 4)
- RNF43 (ring finger protein 43)
- GCNT2 (glucosaminyl (N-acetyl) transferase 2 (I blood group))
- RAB11FIP4 (RAB11 family interacting protein 4)
- IQGAP2 (IQ motif containing GTPase activating protein 2)
- CSF2RA (colony stimulating factor 2 receptor subunit alpha)
- AFAP1L2 (actin filament associated protein 1 like 2)
- DPPA4 (developmental pluripotency associated 4)
- LLGL2 (LLGL scribble cell polarity complex component 2)
- MGAT4A (alpha-1,3-mannosyl-glycoprotein 4-beta-N-acetylglucosaminyltransferase A)
- HOOK1 (hook microtubule tethering protein 1)
- NEDD4L (NEDD4 like E3 ubiquitin protein ligase)
- OCLN (occludin)
- SALL4 (spalt like transcription factor 4)
- RIPK4 (receptor interacting serine/threonine kinase 4)
- MYH14 (myosin heavy chain 14)
- PLEKHG3 (pleckstrin homology and RhoGEF domain containing G3)
- ERBB3 (erb-b2 receptor tyrosine kinase 3)
- AIF1L (allograft inflammatory factor 1 like)
- GALNT14 (polypeptide N-acetylgalactosaminyltransferase 14)
- DENND1C (DENN domain containing 1C)
- TESMIN (testis expressed metallothionein like protein)
- ATF7IP2 (activating transcription factor 7 interacting protein 2)
- MAP3K9 (mitogen-activated protein kinase kinase kinase 9)
- ACP5 (acid phosphatase 5, tartrate resistant)
- PSD4 (pleckstrin and Sec7 domain containing 4)
- CTSH (cathepsin H)
- FAM241B (family with sequence similarity 241 member B)
- SORL1 (sortilin related receptor 1)
- PAK6 (p21 (RAC1) activated kinase 6)
- MCF2L (MCF.2 cell line derived transforming sequence like)
- MYO5C (myosin VC)
- ARFGEF3 (ARFGEF family member 3)
- IRF6 (interferon regulatory factor 6)
- SYK (spleen associated tyrosine kinase)
- SPINT1 (serine peptidase inhibitor, Kunitz type 1)
- MAST1 (microtubule associated serine/threonine kinase 1)
- UBXN10 (UBX domain protein 10)
- PGCKA1 (PDCD10 and GCKIII kinases associated 1)
- CD22 (CD22 molecule)
- MOB3B (MOB kinase activator 3B)
- NR6A1 (nuclear receptor subfamily 6 group A member 1)
- KIF13B (kinesin family member 13B)
- CXADR (CXADR cell adhesion molecule)
- LRRC1 (leucine rich repeat containing 1)
- PLEKHH1 (pleckstrin homology, MyTH4 and FERM domain containing H1)
- CDK18 (cyclin dependent kinase 18)
- GATM (glycine amidinotransferase)
- PARD6B (par-6 family cell polarity regulator beta)
- LGALSL (galectin like)
- ADGRG1 (adhesion G protein-coupled receptor G1)
- ELOVL7 (ELOVL fatty acid elongase 7)
- ARHGAP8 (Rho GTPase activating protein 8)
- HES6 (hes family bHLH transcription factor 6)
- PRXL2A (peroxiredoxin like 2A)
- RAB17 (RAB17, member RAS oncogene family)
- WNK2 (WNK lysine deficient protein kinase 2)
- B3GNT7 (UDP-GlcNAc:betaGal beta-1,3-N-acetylglucosaminyltransferase 7)
- IFNLR1 (interferon lambda receptor 1)
- VANGL2 (VANGL planar cell polarity protein 2)
- NSUN7 (NOP2/Sun RNA methyltransferase family member 7)
- IGSF3 (immunoglobulin superfamily member 3)
- TPD52 (tumor protein D52)
- F11R (F11 receptor)
- EFNA1 (ephrin A1)
- SLC37A1 (solute carrier family 37 member 1)
- FCHO1 (FCH and mu domain containing endocytic adaptor 1)
- CDH1 (cadherin 1)
- SLC7A4 (solute carrier family 7 member 4)
- CPVL (carboxypeptidase vitellogenic like)
- MARVELD3 (MARVEL domain containing 3)
- LRATD2 (LRAT domain containing 2)
- GPRC5C (G protein-coupled receptor class C group 5 member C)
- SLC37A4 (solute carrier family 37 member 4)
- BDH1 (3-hydroxybutyrate dehydrogenase 1)
